Organism: Mus musculus
Source: Gene Ontology annotations
Aspect: molecular function
Evidence codes: IBA biological aspect of ancestor; IEA electronic annotation; ISO sequence orthology; ISS sequence or structural similarity

Genes annotated directly (2):
- Slc5a11 (solute carrier family 5 (sodium/glucose cotransporter), member 11): enables, ISS; IBA; ISO; IEA
- Slc2a13 (solute carrier family 2 (facilitated glucose transporter), member 13): enables, ISO; IEA

Further genes annotated to more specific terms (1):
- Slc5a3 (solute carrier family 5 (inositol transporters), member 3)

GO term: myo-inositol transmembrane transporter activity
Enables the transfer of myo-inositol from one side of a membrane to the other. Myo-inositol is 1,2,3,4,5/4,6-cyclohexanehexol, a growth factor for animals and microorganisms.
Identifier: GO:0005365
Synonyms: vitamin Bh transporter activity
Parent terms: is a polyol transmembrane transporter activity
Child terms with annotated genes: myo-inositol:proton symporter activity (1); myo-inositol:sodium symporter activity (1)
